GO term: DNA topoisomerase type II (double strand cut, ATP-hydrolyzing) activity
Species: Candida tropicalis MYA-3404
Database: Gene Ontology annotations
Description: Catalysis of a DNA topological transformation by transiently cleaving a pair of complementary DNA strands to form a gate through which a second double-stranded DNA segment is passed, after which the severed strands in the first DNA segment are rejoined, driven by ATP hydrolysis. The enzyme changes the linking number in multiples of 2.
Identifier: GO:0003918
Synonyms: DNA topoisomerase type II activity
Parent terms: is a DNA topoisomerase activity; is a ATP-dependent activity, acting on DNA
Aspect: molecular function
Evidence codes: IEA electronic annotation

Genes annotated directly (2):
- TOP1 (DNA topoisomerase 1): enables, IEA
- TOP2 (DNA topoisomerase 2): enables, IEA
